# cytoplasmic microtubule organization

Organism: Rattus norvegicus
Source: Gene Ontology annotations
Aspect: biological process
Evidence codes: IBA biological aspect of ancestor; IDA direct assay; IEA electronic annotation; IMP mutant phenotype; ISO sequence orthology; ISS sequence or structural similarity

A process that is carried out at the cellular level which results in the assembly, arrangement of constituent parts, or disassembly of structures formed of microtubules and associated proteins in the cytoplasm of a cell.

Genes annotated directly (20):
- AABR07026291.1: involved in, IEA
- Ccdc13 (coiled-coil domain containing 13): acts upstream of or within, ISO | involved in, IBA
- Cep126 (centrosomal protein 126): involved in, IEA; ISO
- Chp1 (calcineurin-like EF-hand protein 1): involved in, IDA PMID:14657246
- Cib1 (calcium and integrin binding 1): involved in, ISS; ISO
- Cript (CXXC repeat containing interactor of PDZ3 domain): involved in, IDA PMID:9581762; IBA
- Dctn1 (dynactin subunit 1): involved in, ISS
- Fsd1 (fibronectin type III and SPRY domain containing 1): involved in, IEA; ISO
- Hook1 (hook microtubule-tethering protein 1): acts upstream of or within, ISO | involved in, IEA; IBA
- Hook2 (hook microtubule-tethering protein 2): involved in, IEA; IBA
- Hook3 (hook microtubule-tethering protein 3): involved in, IEA; IBA; ISO
- Katna1 (katanin catalytic subunit A1): acts upstream of or within, ISO | involved in, ISO
- Katnbl1 (katanin regulatory subunit B1 like 1): involved in, IBA; ISO
- Map10 (microtubule-associated protein 10): involved in, ISS; IBA; ISO
- Pcm1 (pericentriolar material 1): acts upstream of or within, ISO | involved in, IEA; ISO
- Plk3 (polo-like kinase 3): involved in, ISS; IEA; ISO
- Stmn3 (stathmin 3): involved in, ISO; ISS PMID:17135267
- Trdn (triadin): involved in, IMP PMID:22505613
- Tubg1 (tubulin, gamma 1): involved in, IEA
- Tubg2 (tubulin, gamma 2): involved in, IEA

Genes annotated directly: involved in, IBA (13):
Camsap1, Camsap2, Ccdc88b, Ccdc88c, Clip1, Clip2, Clip3, Dync1h1, Slain1, Tubgcp3, Tubgcp4, Tubgcp5, Tubgcp6

Genes annotated directly: involved in, ISO (4):
- Rhoa (ras homolog family member A)
- Slain2 (SLAIN motif family, member 2)
- Slk (STE20-like kinase)
- Wdr73 (WD repeat domain 73)

Genes annotated directly: acts upstream of or within, ISO (7):
Axin1, Cav3, Ift172, Dvl1, Dst, Ift88, Apc

Further genes annotated to more specific terms (23):
Numa1 Misp Cep120 Tacc2 Kpnb1 Tacc3 Kank1 Tppp Clasp1 Ppfia1 Kif21a Limk2 Kif19 Tln1 Ppfibp1 Trpv4 Plk1 Rab11a Dlg1 Ezr Pde4dip Pafah1b1 Cpap

Identifier: GO:0031122
Synonyms: cytoplasmic microtubule organisation
Parent terms: is a microtubule cytoskeleton organization; is a supramolecular fiber organization
Child terms with annotated genes: cytoplasmic microtubule depolymerization (1); astral microtubule organization (15); cortical microtubule organization (9)
